Organism: Mus musculus
Source: Mouse Genome Informatics, Mammalian Phenotype annotations of single-gene genotypes

Genes whose perturbation gives this phenotype (1):
- Hoxa13 (homeobox A13): Hoxa13<Hd>/Hoxa13<Hd> PMID:10569982

Phenotype: urinary bladder cyst
presence of one or more abnormal membranous sacs, usually filled with a fluid or viscous substance, along the internal lining of the urinary bladder
Identifier: MP:0011828
Synonyms: bladder cyst; bladder cysts; cystic bladder; cystic urinary bladder; urinary bladder cysts
Parent terms: is a abnormal urinary bladder morphology; is a abnormal cyst
